Compound: PRUVANSERIN
Species: Homo sapiens
Database: Probes & Drugs

Targets (10):
- SIGMAR1 (sigma receptor chaperone 1): biochemical pActivity 6.75
- DRD4 (dopamine receptor D4): biochemical pActivity 6.74
- HTR1D (5-hydroxytryptamine receptor 1D): biochemical pActivity 6.23
- HTR7 (5-hydroxytryptamine receptor 7): biochemical pActivity 5.62
- SLC6A2 (solute carrier family 6 member 2): biochemical pActivity 5.6
- HTR2A (5-hydroxytryptamine receptor 2A): modulator, antagonist; biochemical pActivity 8.58; cellular pActivity 9.32; drug target
- SLC6A4 (solute carrier family 6 member 4): biochemical pActivity 5.96
- TMEM97 (transmembrane protein 97): biochemical pActivity 5.93
- HTR2B (5-hydroxytryptamine receptor 2B): biochemical pActivity 5.98
- HTR2C (5-hydroxytryptamine receptor 2C): biochemical pActivity 5.83; cellular pActivity 6.19
